Preeclampsia/Eclampsia 4
Rattus norvegicus, Rat Genome Database disease ontology annotations

Identifier: DOID:9008239
Synonyms: PEE4; STOX1-RELATED CONDITION
Parent terms: is a pre-eclampsia
Evidence codes: ISO sequence orthology

Genes annotated directly (1):
- Stox1 (storkhead box 1): ISO from CTD; ISO from OMIM; ISO from ClinVar PMID:25741868
